GO term: meiotic spindle
Species: Macaca mulatta
Database: Gene Ontology annotations
Description: A spindle that forms as part of meiosis. Several proteins, such as budding yeast Spo21p, fission yeast Spo2 and Spo13, and C. elegans mei-1, localize specifically to the meiotic spindle and are absent from the mitotic spindle.
Identifier: GO:0072687
Parent terms: is a spindle
Child terms with annotated genes: meiotic spindle pole (2); meiotic spindle midzone (1)
Aspect: cellular component
Evidence codes: IBA biological aspect of ancestor; IEA electronic annotation

Genes annotated directly (2):
- SHCBP1L (SHC binding and spindle associated 1 like): is active in, IBA | located in, IEA
- GSK3B (glycogen synthase kinase 3 beta): is active in, IEA

Genes annotated directly: located in, IEA (10):
ASPM, BORA, CNTRL, FBXO5, MAPK15, RSPH1, SIRT2, SKA1, SKA2, SKA3

Further genes annotated to more specific terms (2):
INCENP, KASH5
